# Leukemia

Organism: Homo sapiens
Source: miEAA, HMDD precursor

microRNAs (70):
hsa-mir-10b hsa-mir-663a hsa-mir-638 hsa-mir-199a-1 hsa-mir-660 hsa-mir-485 hsa-mir-331 hsa-mir-16-2 hsa-mir-23a hsa-mir-199b hsa-mir-181a-2 hsa-mir-486-1 hsa-mir-27a hsa-mir-378a hsa-mir-9-2 hsa-mir-143 hsa-mir-193b hsa-mir-183 hsa-mir-196b hsa-mir-9-3 hsa-mir-107 hsa-mir-199a-2 hsa-mir-122 hsa-mir-19b-1 hsa-mir-138-1
hsa-mir-19b-2 hsa-mir-126 hsa-mir-2278 hsa-mir-21 hsa-mir-495 hsa-mir-221 hsa-mir-195 hsa-mir-125b-1 hsa-mir-20a hsa-mir-125b-2 hsa-mir-217 hsa-mir-424 hsa-mir-19a hsa-mir-17 hsa-mir-146a hsa-mir-575 hsa-mir-15a hsa-mir-16-1 hsa-mir-10a hsa-mir-1224 hsa-mir-454 hsa-mir-9-1 hsa-mir-29a hsa-let-7b hsa-mir-92a-2
hsa-mir-92a-1 hsa-mir-128-1 hsa-mir-3151 hsa-mir-34c hsa-mir-27b hsa-mir-210 hsa-mir-339 hsa-mir-142 hsa-mir-34a hsa-mir-145 hsa-mir-144 hsa-mir-223 hsa-mir-150 hsa-mir-125a hsa-mir-139 hsa-mir-31 hsa-mir-34b hsa-mir-138-2 hsa-mir-155 hsa-mir-18a
